# RNF185

Organism: Homo sapiens
Source: miEAA, miRTarBase mature

microRNAs (39):
- hsa-miR-1255a
- hsa-miR-1255b-5p
- hsa-miR-21-5p
- hsa-miR-212-5p
- hsa-miR-27b-5p
- hsa-miR-298
- hsa-miR-3125
- hsa-miR-3179
- hsa-miR-3185
- hsa-miR-3202
- hsa-miR-3916
- hsa-miR-423-3p
- hsa-miR-4257
- hsa-miR-4283
- hsa-miR-4468
- hsa-miR-4710
- hsa-miR-4738-3p
- hsa-miR-4747-5p
- hsa-miR-4762-5p
- hsa-miR-5196-5p
- hsa-miR-541-3p
- hsa-miR-551b-5p
- hsa-miR-590-5p
- hsa-miR-6134
- hsa-miR-615-3p
- hsa-miR-654-5p
- hsa-miR-6757-5p
- hsa-miR-6769a-5p
- hsa-miR-6769b-5p
- hsa-miR-6805-5p
- hsa-miR-6846-5p
- hsa-miR-6847-5p
- hsa-miR-6848-5p
- hsa-miR-6859-5p
- hsa-miR-7106-3p
- hsa-miR-7854-3p
- hsa-miR-7855-5p
- hsa-miR-892c-5p
- hsa-miR-92a-2-5p
